Organism: Nakaseomyces glabratus CBS 138
Source: Gene Ontology annotations
Aspect: biological process
Evidence codes: IEA electronic annotation

Genes annotated directly (1):
- CAGL0H07667g: acts upstream of or within, IEA

GO term: cAMP catabolic process
The chemical reactions and pathways resulting in the breakdown of the nucleotide cAMP (cyclic AMP, adenosine 3',5'-cyclophosphate).
Identifier: GO:0006198
Synonyms: 3',5' cAMP catabolic process; 3',5' cAMP catabolism; 3',5'-cAMP catabolic process; 3',5'-cAMP catabolism; adenosine 3',5'-cyclophosphate catabolic process; adenosine 3',5'-cyclophosphate catabolism
Parent terms: is a purine ribonucleotide catabolic process; is a cyclic nucleotide catabolic process; is a cAMP metabolic process
